Organism: Gallus gallus
Source: Gene Ontology annotations
Aspect: biological process
Evidence codes: IEA electronic annotation

Genes annotated directly (1):
- P2RY12 (purinergic receptor P2Y12): involved in, IEA

Further genes annotated to more specific terms (132):
RBP4, CRB1, PDGFRB, SDK2, BCL2, CRYAA, PRICKLE1, MFAP5, FREM2, PHACTR4, FBN2, PRPH2, ZHX2, NHS, EFEMP1, STRA6, CRYBB3, MAB21L2, INS, SHH, DRD2, ATF6B, A0A8V0XXN4, BFSP1, SH3PXD2B,
PAX6, SOX12, DSCAM, C1QA, TSPAN12, CHD7, WNT7B, MED1, BSG, OPN4, ADAMTS18, HIPK2, CRYGN, WNT2B, CRYBA2, TBX2, TMOD1, LRP5, A0A8V0YC42, DCX, MAB21L1, OPN5, BMP6, PMEL, CLDN19,
FGF2, MEGF11, HDAC1, GPM6A, A0A8V0YYM3, PXDN, BMP7, MFAP2, CRYBA1, THY1, LHX1, ACTL6A, SAXO6, DZANK1, ATF4, STAT3, FBN1, SLC1A1, RORB, CRYBG3, TDRD7, SOX11, NEUROD4, FABP7, CRYBA4,
TBC1D32, PROM1, FOXN4, SCO2, CRYBB2, CRYBB1, SMARCA4, EPHA2, LAMA1, BMPR2, A0A8V0Z537, LAMA4, PTF1A, COL5A1, PROX1, KDM2B, CYP1B1, TWIST1, NEUROD1, AGTPBP1, SIX3, DLL1, ACHE, CACNA1C, FZD4,
LOC107054425, TGFBR2, ANGPTL7, LOC121107692, DSCAML1, ALDH1A3, TGFB2, IFT122, A0A8V0XVE9, CASP6, PBX4, CPAMD8, SDK1, WNT9A, ATOH7, TYRP1, A0A8V0XY91, CEP290, MEIS2, CRB2, CNGA3, NF2, SAMD7, WNT3A, MEIS1,
RAB18, SMOC1, SLC39A5, TH, FGF9, INHBA, COL4A1

GO term: visual system development
The process whose specific outcome is the progression of the visual system over time, from its formation to the mature structure, including the eye, parts of the central nervous system (CNS) involved in processing of visual inputs, and connecting nerve pathways.
Identifier: GO:0150063
Parent terms: is a sensory system development
Child terms with annotated genes: eye development (131); vertebrate eye-specific patterning (1)
